Organism: Danio rerio
Source: Gene Ontology annotations
Aspect: biological process
Evidence codes: IBA biological aspect of ancestor

Genes annotated directly (1):
- syk (spleen tyrosine kinase): involved in, IBA

GO term: positive regulation of cell adhesion mediated by integrin
Any process that activates or increases the frequency, rate, or extent of cell adhesion mediated by integrin.
Identifier: GO:0033630
Synonyms: positive regulation of cell adhesion mediated by integrin complex
Parent terms: is a regulation of cell adhesion mediated by integrin; is a positive regulation of cell adhesion
Regulates: positively regulates cell adhesion mediated by integrin
